Set: congenital afibrinogenemia
Species: Homo sapiens
Database: Harmonizome dataset DISEASES Text-mining Gene-Disease Association Evidence Scores
Description: OMIM mapping confirmed by DO. [SN]. (Human Disease Ontology, DOID_2236)
Set type: disease
Association: gene-disease associations from automated text-mining of biomedical literature
Measurement: association by text-mining

Genes (28):
FGA, FGG, FGB, CFI, CR1, VWF, F2, F3, CD46, F8, PLG, CFB, CFP, ITGA2B, FN1, F7, CFHR1, F12, C3, SERPINC1, FBL, F5, SRSF1, PML, FBLL1,
SERPINE1, GRB2, ANGPT2
